early endosome to Golgi transport
Xenopus laevis, Gene Ontology annotations

The directed movement of substances from early endosomes to the Golgi.

Identifier: GO:0034498
Synonyms: PGE to Golgi transport; post-Golgi endosome to Golgi transport
Parent terms: is a retrograde transport, endosome to Golgi; is a Golgi vesicle transport
Aspect: biological process
Evidence codes: ISS sequence or structural similarity

Genes annotated directly (1):
- bltp3b.L (bridge-like lipid transfer protein family member 3B L homeolog): acts upstream of or within, ISS
